Organism: Mus musculus (genes given as human orthologs)
Source: Harmonizome
observed phenotypes of transgenic mice collected from mouse phenotyping studies

## absent adrenal medulla
absence of the inner portion of the adrenal gland that consists mainly of chromaffin cells which produce, store and secrete neurotransmitters such as epinephrine and norepinephrine (Mammalian Phenotype Ontology, MP_0000643)
Genes: LEPR, NR3C1

## failure of mullerian duct regression
failure of the transient embryonic paramesonephric ducts, which normally develop into the oviduct, uterus, cervix and upper vagina in the female, to regress in the male; persistence of Mullerian ducts is typically consistent with a loss of anti-Mullerian hormone signaling and may allow development of the female reproductive tract in males (Mammalian Phenotype Ontology, MP_0009139)
Genes: AMHR2, WNT7A

## neural tube degeneration
a retrogressive impairment of function or destruction of the hollow epithelial tube found on the dorsal side of the vertebrate embryo that develops into the central nervous system (i.e. brain and spinal cord) (Mammalian Phenotype Ontology, MP_0012509)
Genes: DPH3, KIF3A, PTPN12, REV3L

## abnormal innate avoidance response
any anomaly in the naive behavioral response of an individual to an aversive stimulus, in which the tendency to act defensively is stronger than the tendency to attack (Mammalian Phenotype Ontology, MP_0012013)
Genes: SHANK3

## increased interferon-beta secretion
increase in the production or release of one of the type I interferons produced by fibroblasts in response to stimulation by live or inactivated virus or by double-stranded RNA with antiviral, antiproliferative, and immunomodulating activity (Mammalian Phenotype Ontology, MP_0008564)
Genes: AIM2, ATG9A, DHX58, KHSRP, NLRX1, PYCARD

## aortic hypertrophy
increase in the bulk size of the aorta (Mammalian Phenotype Ontology, MP_0002844)
Genes: FOXM1, KLF15, NODAL, RGS2

## decreased activity of parathyroid
Genes: GCM2

## decreased hormone-sensitive lipase activity
reduced ability to catalyze the reactions: diacylglycerol + H2O = monoacylglycerol + a carboxylate; triacylglycerol + H2O = diacylglycerol + a carboxylate; and monoacylglycerol + H2O = glycerol + a carboxylate (Mammalian Phenotype Ontology, MP_0011591)
Genes: LPIN1

## abnormal ear shape
any anomaly in the characteristic surface outline or contour of the external ear (Mammalian Phenotype Ontology, MP_0000022)
Genes: BMP5, FGFR1, FREM2, HTT, TBX1, TCOF1

## increased cutaneous melanoma incidence
greater than the expected number of a dark-pigmented, usually malignant tumor arising from a melanocyte in the skin, occurring in a specific population in a given time period (Mammalian Phenotype Ontology, MP_0010322)
Genes: CDKN2A, GRM1

## impaired lung lobe morphogenesis
failure to form any of the anatomically and functionally distinct subunits (lobes) comprising the left or right lung (Mammalian Phenotype Ontology, MP_0011011)
Genes: FGFR2, ITGA8, SHH

## abnormal oval cell physiology
any functional anomaly of adult liver-specific stem cells; a blast-like cell capable of self renewal and multipotent differentiation, the oval cell is capable of differentiating into mature hepatocytes or cholangiocytes (Mammalian Phenotype Ontology, MP_0010042)
Genes: ENTPD5, IFT88, IL6, TNFRSF12A, TNFRSF1A

## abnormal urinary bladder mucosa morphology
any structural anomaly of the mucous membrane lining the urinary bladder (Mammalian Phenotype Ontology, MP_0011766)
Genes: CHRNA3

## abnormal olfactory bulb periglomerular cell morphology
any structural anomaly of the small neuron in the glomerular layer of the olfactory bulb whose dendrites arborize within a glomerulus, where it receives synaptic input from olfactory receptor cell axon terminals, and also engages in dendrodendritic interactions with mitral and tufted cell dendrites; uses both GABA and dopamine as a neurotransmitter (Mammalian Phenotype Ontology, MP_0009943)
Genes: CNGA3, DLX5, GUCY2D

## herniated intestine
protrusion of any portion of the intestine from its normal anatomical position (Mammalian Phenotype Ontology, MP_0005155)
Genes: EFEMP1, PODXL, SFN, SHROOM3, SLIT3

## decreased soleus weight
reduction in the weight of the superficial flat broad muscle of the calf that is responsible for plantar flexion of the foot (Mammalian Phenotype Ontology, MP_0009426)
Genes: IFRD1, KY, NFATC3, PPARGC1A, SELENON, TTN

## abnormal mucosa-associated lymphoid tissue morphology
any structural anomaly of the regional immune system associated with the mucosa (Mammalian Phenotype Ontology, MP_0002377)
Genes: CEBPB, ID2, LTA

## increased thyrotroph cell number
greater number of an anterior pituitary cell that produces thyroid-stimulating hormone (Mammalian Phenotype Ontology, MP_0008337)
Genes: CGA, DRD2, FSHR, PAX8, THRB, TSHR

## increased cellular sensitivity to hydroxyurea
greater incidence of cell death following exposure to hydroxyurea (Mammalian Phenotype Ontology, MP_0008409)
Genes: TP53BP1

## abnormal sulcus ampullaris morphology
any structural anomaly of the transverse groove on the membranous amupulla of each semicircular duct, where the nerve enters the ampullary crest (Mammalian Phenotype Ontology, MP_0000046)
Genes: NR4A3, SLC12A2, SOX2

## increased pancreatic epsilon cell number
increase in the number of the endocrine cells found in the Islets of Langerhans that produce the hormone ghrelin (Mammalian Phenotype Ontology, MP_0009190)
Genes: NKX2-2

## increased embryo weight
increase in the weight of an embryo compared to littermates or other controls (sensu Mus: up to E14, or the completion of organogenesis) (Mammalian Phenotype Ontology, MP_0009430)
Genes: SMARCC2

## increased myeloid dendritic cell number
greater number of phagocytic cells of the myeloid lineage that capture antigens in the periphery and then migrate to the lymphoid organs and secrete cytokines to initiate immune responses (Mammalian Phenotype Ontology, MP_0008121)
Genes: IL10

## decreased number of peritubular myoid cells
reduced number of the flattened smooth myoepithelial cells of mesodermal origin that lie just outside the basal lamina of the seminiferous tubule (Mammalian Phenotype Ontology, MP_0006421)
Genes: DHH, FGF9, NR0B1

## abnormal platelet shape
A deviation from the normal discoid platelet shape. (Human Phenotype Ontology, HP_0012524)
Genes: GATA1, MYB, TUBB1

## failure of ejaculation
inability to propulse semen from the genital ducts and the urethra to the exterior within a defined test period (Mammalian Phenotype Ontology, MP_0009856)
Genes: CYP19A1, DDO, ESR1, KISS1R

## absent trophectoderm cell proliferation
Genes: CDC73, SMARCB1, ZNF830

## absent alveolar process
missing projecting ridge on the inferior surface of the body of the maxilla and mandible containing the tooth sockets (Mammalian Phenotype Ontology, MP_0000094)
Genes: LEF1, MSX1, PAX9

## decreased susceptibility to experimental autoimmune uveoretinitis
reduced likelihood that an organism will develop disease symptoms similar to human sight-threatening inflammatory eye diseases upon induction by peripheral immunization with one of several uveitogenic retinal proteins (or with peptides derived from them), or by the adoptive transfer of lymphocytes specific to these antigens (Mammalian Phenotype Ontology, MP_0004822)
Genes: ALOX5, IL1R1, IL27RA, SPP1

## abnormal pancreatic epsilon cell differentiation
atypical production of or inability to produce the endocrine cells found in the Islets of Langerhans that produce the hormone ghrelin, and/or accumulation of pancreatic epsilon cell precursors (Mammalian Phenotype Ontology, MP_0009193)
Genes: TLE3


Collection: MPO Gene-Phenotype Associations
